Organism: Rattus norvegicus
Source: PANTHER Pathway, Enrichment Map gene sets
Note: members projected from human orthologs

Genes (4):
Hprt1 Pnp Gda Prtfdc1

Pathway: Xanthine and guanine salvage pathway
Identifier: P02788
